Coenzyme Q10 Deficiency
Homo sapiens, Enrichr library GeDiPNet 2023

Set type: genes associated with a disease
Resource: http://gedipnet.bicnirrh.res.in/

Genes (9):
- COQ2 (coenzyme Q2, polyprenyltransferase)
- COQ4 (coenzyme Q4)
- COQ6 (coenzyme Q6, monooxygenase)
- COQ7 (coenzyme Q7, hydroxylase)
- COQ8A (coenzyme Q8A)
- COQ9 (coenzyme Q9)
- ENTPD5 (ectonucleoside triphosphate diphosphohydrolase 5)
- PDSS1 (decaprenyl diphosphate synthase subunit 1)
- PDSS2 (decaprenyl diphosphate synthase subunit 2)
